Organism: Homo sapiens
Source: DGIdb

Targets (5):
- MMP2 (matrix metallopeptidase 2): inhibitor; TALC
- MMP12 (matrix metallopeptidase 12): inhibitor; TALC
- FGF2 (fibroblast growth factor 2): NCI
- MMP9 (matrix metallopeptidase 9): inhibitor; TALC
- KDR (kinase insert domain receptor): inhibitor; TALC

Compound: NEOVASTAT
